CSRP3 (Homo sapiens): relations recorded in MSigDB transcription factor motif sets

CSRP3 has its expression controlled by AHR; ESR1; ESRRA; FOXF2; FOXO1; FOXO4; GATA4; GTF3A; HIF1A; HNF1A; HNF4A; HSF1; KLF12; LEF1; MAX; MAZ; MEF2A; MYC; NR3C1; PAX4; PITX2; POU2F1; PPARA [PMID 19710929]; PTF1A; SMAD3.
CSRP3 has its expression controlled by SOX9; SP1; SP3; SRY; STAT4; STAT6; TCF3; TFAP2A; TFAP2C; TFDP1; ZEB1; ZIC3.